Organism: Caenorhabditis elegans
Source: Gene Ontology annotations
Aspect: biological process
Evidence codes: IMP mutant phenotype

Genes annotated directly (2):
- cup-2 (Derlin-1): involved in, IMP PMID:19509052
- epi-1 (Laminin-like protein epi-1): involved in, IMP PMID:22051349

Further genes annotated to more specific terms (6):
- ooc-5 (Torsin-like protein)
- dnj-1 (DnaJ homolog subfamily B member 1)
- tor-1 (Torsin)
- tor-2 (Torsin)
- aip-1 (AN1-type domain-containing protein)
- dnj-26 (J domain-containing protein)

GO term: response to misfolded protein
Any process that results in a change in state or activity of a cell or an organism (in terms of movement, secretion, enzyme production, gene expression, etc.) as a result of a misfolded protein stimulus.
Identifier: GO:0051788
Parent terms: is a response to topologically incorrect protein
Child terms with annotated genes: cellular response to misfolded protein (6)
